Curated Gene Ontology annotations of one organism
Evidence codes: ISS sequence or structural similarity

host cell endoplasmic reticulum membrane (cellular component, GO:0044167)
- ORF1 (Genome polyprotein): located in, ISS

ribonucleoside triphosphate phosphatase activity (molecular function, GO:0017111)
- ORF1: enables, ISS

Organism: Vesicular exanthema of swine virus A48
